Set: UBE2J1
Species: Homo sapiens
Database: Harmonizome dataset Pathway Commons Protein-Protein Interactions
Description: ubiquitin-conjugating enzyme E2, J1. The modification of proteins with ubiquitin is an important cellular mechanism for targeting abnormal or short-lived proteins for degradation. Ubiquitination involves at least three classes of enzymes: ubiquitin-activating enzymes, or E1s, ubiquitin-conjugating enzymes, or E2s, and ubiquitin-protein ligases, or E3s. This gene encodes a member of the E2 ubiquitin-conjugating enzyme family. This enzyme is located in the membrane of the endoplasmic reticulum (ER) and may contribute to quality control ER-associated degradation by the ubiquitin-proteasome system. [provided by RefSeq, Jul 2008] (NCBI Entrez Gene Database, 51465)
Link: http://www.ncbi.nlm.nih.gov/gene/51465
Set type: interacting protein
Association: protein-protein associations from low-throughput or high-throughput protein-protein interaction data
Measurement: association by data aggregation

Genes (31):
AUP1, BIRC2, BRCA1, CFTR, CREB3, DERL1, DERL2, DERL3, DIO2, ELAVL1, FAF2, GET3, HLA-A, LRSAM1, MAPKAPK2, OS9, PJA2, PRKN, RNF2, RNF5, SEL1L, SOX6, SYVN1, TOPORS, TP53,
TRIM27, TRIM63, UBA1, UBC, VCP, YOD1
